Organism: Homo sapiens
Source: Gene Ontology annotations
Aspect: biological process
Evidence codes: IBA biological aspect of ancestor; IDA direct assay; IMP mutant phenotype; NAS non-traceable author statement; TAS traceable author statement

Genes annotated directly (8):
- IL2 (interleukin 2): involved in, NAS PMID:22446627; IDA PMID:22844114; IBA
- IL2RA (interleukin 2 receptor subunit alpha): involved in, IDA PMID:16293754; NAS PMID:22446627; IBA
- IL2RB (interleukin 2 receptor subunit beta): involved in, NAS PMID:22446627; TAS PMID:2467293; IMP PMID:31040184; IDA PMID:7973659; 1 more
- IL2RG (interleukin 2 receptor subunit gamma): involved in, NAS PMID:22446627; IDA PMID:7568005
- JAK1 (Janus kinase 1): involved in, IDA PMID:11909529; IDA PMID:7973659; TAS
- JAK3 (Janus kinase 3): involved in, IDA PMID:7973659; TAS
- STAT3 (signal transducer and activator of transcription 3): involved in, IDA PMID:7568005
- STAT5A (signal transducer and activator of transcription 5A): involved in, IDA PMID:8631883

Complexes and other annotated entities (1):
- Interleukin-2 receptor-ligand complex: involved in, NAS PMID:22446627

GO term: interleukin-2-mediated signaling pathway
The series of molecular signals initiated by interleukin-2 binding to its receptor on the surface of a cell, and ending with the regulation of a downstream cellular process, e.g. transcription.
Identifier: GO:0038110
Synonyms: IL-2-mediated signaling pathway; interleukin-2-mediated signalling pathway
Parent terms: is a cytokine-mediated signaling pathway; part of cellular response to interleukin-2
